# Rho protein signal transduction

Organism: Mus musculus
Source: miEAA, miRPathDB GO Biological process mature

microRNAs (6):
- mmu-miR-142a-5p
- mmu-miR-186-5p
- mmu-miR-3073a-3p
- mmu-miR-466b-5p
- mmu-miR-466c-5p
- mmu-miR-466o-5p
